lysophospholipid:sodium symporter activity
Rattus norvegicus, Gene Ontology annotations

Enables the directed movement of lysophospholipids from one side of a membrane to the other. A lysophospholipid is a phospholipid that lacks one of its fatty acyl chains; it is an intermediate formed during digestion of dietary and biliary phospholipids.

Identifier: GO:0051978
Parent terms: is a solute:sodium symporter activity; is a organophosphate ester transmembrane transporter activity; is a lipid transmembrane transporter activity; is a carbohydrate derivative transmembrane transporter activity
Aspect: molecular function
Evidence codes: IBA biological aspect of ancestor; IEA electronic annotation; ISO sequence orthology

Genes annotated directly (2):
- Mfsd2a (MFSD2 lysolipid transporter A, lysophospholipid): enables, IBA; IEA; ISO
- Spns1 (SPNS lysolipid transporter 1, lysophospholipid): enables, ISO
